FOXA3 (forkhead box A3)
Homo sapiens, ChEA3 tissue library, colon

Content: genes co-expressed with the factor in samples of this tissue

Co-expressed genes (300):
SACK1E CDC42EP5 TMEM54 RAB25 TPSG1 GALE SLC44A4 TST CLDN7 KLK1 MISP CACFD1 HDHD3 MMP15 VSIG2 STAP2 STARD10 B3GNT3 PPP1R14D RASSF7 B4GALNT3 RFLNA CDX1 CLRN3 IHH
ABHD17C MAPK13 GMDS VILL AOC1 CANT1 CLDN3 GPT GIPC1 PPP1R1B MAPK3 FXYD3 CISD3 TSPAN15 USH1C MPND SLC67A1 NBL1 PLEKHJ1 SLC35C1 KLC4 CAMSAP3 LDHD PTK6 ST14
LGALS4 ST6GALNAC1 ACADS SDC1 NHSL3 TAX1BP3 EPS8L3 CAPN5 ASL TPRN SLC35D2 TJP3 ESRRA TRIM15 IL17RE TMPRSS2 ELF3 CKMT1A SERPINB6 BICDL2 CEBPA SRC SEMA4G ALKBH7 CLDN4
ESRP2 PRR15 AMN SPINT2 DOK4 CASP7 ARHGEF16 TP53I3 COMTD1 PNKD NR2F6 HADH RHOC SERINC2 TTC39A RIPK3 TPRG1L RP11-77K12.7 ZDHHC3 ETHE1 BAIAP2L2 COXFA4L3 ANXA11 DNPEP EPHA10
SRI MPST RER1 SCNN1A CORO1B CLTB CHMP4B DGAT1 TSPAN3 CYSTM1 CARD10 MST1R GPR153 IL22RA1 PGAP3 AKR7A3 RAPGEFL1 BAIAP2L1 INAVA ECH1 TMEM82 CDC50B MUC13 BDH1 C2orf72
SIRT6 NOXA1 LIPH AGR2 TTC22 PLA2G4F PLEKHG6 SLC39A5 SYNGR2 PRDX5 PLGRKT PAFAH2 MRAP2 COX4I1 PTPRH PHETA1 SLC44A3 PLCD3 AGR3 LGALS3BP WNK4 RORC CHST5 DHDDS COX5A
TPMT FFAR4 PXMP2 INF2 SMPD3 GDPD3 ZG16 PLEKHA6 MGAT4B GALNT12 IMPA2 HSD11B2 EDF1 GSDMB TMEM253 KCNQ1 NAPRT RNPEP SMAGP EPN3 TMEM141 ENTPD6 EFNA2 ACY1 NANS
HMGCL TMEM184A PWWP2B TMEM45B LLGL2 SPINT1 GALM DQX1 PKP3 SLC67A1-AS ADAP1 BLOC1S1 CREB3L1 BTNL8 CNNM4 LGALS9B LGALS9C DLG3 CGN GPRC5C ERN2 RP11-719K4.3 SMPD2 CHMP2A GSTK1
GBA2 CLDN23 MINK1 BAG1 C1orf21 HACL2 RAP1GAP CA4 FUT3 TMEM125 PARM1 GSKIP HIGD1A RPS6KA1 CAPN9 VDR LSR GPA33 MPC2 MLX PITPNM3 SLC35B3 PCDH1 HNF4A DHRS9
MCU PRADC1 SLC39A7 TMEM219 TMEM9B APH1A CC2D1A NR1I2 FCSK PGAP6 DAB2IP ZFYVE27 HECTD3 CKMT1B IRF6 GOLM1 SLC33A2 CAPN1 DECR1 MGST3 TTC38 PIGT TOR4A GPX2 RP11-903H12.5
NAT1 ORMDL2 CORO2A CH507-9B2.3 PGAP4 SEPHS2 CAMK2N1 SHROOM1 KLK15 MMP28 TDP2 GMPPB APOBR SEMA4B AKR1A1 MOB3B MIR1199 ZNF511-PRAP1 PPP1R11 ARRDC1 TMEM37 ZNF703 CRACR2B CCL15 PACSIN2
GPRIN2 MVP ATP2A3 TRPM4 MGLL CMAS UQCRFS1 AIFM3 NT5C UQCRC1 REP15 MT-CO3 AKR1B10 GUCY2C TPD52 S100A16 OSBPL7 GRTP1 EXOC3L4 TNFSF13 STX19 SLC9A1 KRT19 PRSS16 BCAS1
